Gene set: tuber
Species: Homo sapiens
Database: Harmonizome dataset TISSUES Text-mining Tissue Protein Expression Evidence Scores
Description: A short fleshy usually underground stem bearing minute scale leaves each of which bears a bud in its axil and is potentially able to produce a new plant. (BRENDA Tissue and Enzyme Source Ontology, BTO_0001400)
Set type: tissue
Association: protein-tissue associations from automated text-mining of biomedical literature
Measurement: association by text-mining

Genes (264):
TSC2, TSC1, PYGB, PYGL, PYGM, UGP2, CPB2, LOX, GUSB, MTOR, PFKM, PPA1, MDH1, MGAM, MDH2, PAPSS1, DECR1, GLDC, SLC36A3, PRKCI, GPI, TERF1, HOPX, PNPLA1, FDFT1,
HMGA1, CAT, SGTA, FRY, EML2, SCARA3, HK1, CTSD, GMPPB, NBPF15, PPAN, ORM2, FBP1, ACO2, ISCA2, FAM3A, OGDH, CALML3, RPIA, ALOX5, SERPINB10, GIMAP8, GAN, GFER, VARS1,
HMGCR, EPB42, ZNF77, PFN4, CHMP2A, CST4, ENTPD1, DNAH8, ACP3, SNIP1, LTB, URI1, COX6B1, GLUL, PFN2, MYB, MT-ATP8, SOD2, PFN1, RDX, SLK, MVB12A, TXN, HMX1, ADI1,
CYB5R5, UFM1, KIR2DL3, VEZF1, ELANE, CYB5R4, SPX, KDM1B, DLD, KIR2DL1, SBDS, UPRT, CYB5R1, EZR, CYB5R2, SRM, PSMA5, OSTN, HAO2, HAO1, VPS29, UCK1, UCKL1, MPG, HMGA2,
EIF4A3, TYR, RPS12, MPZL2, SRSF10, POP4, SERPINB6, UCK2, RNASEH2A, SNRK, ARHGAP21, USP9X, HSPG2, UMPS, NDUFA1, WDR77, IDH2, RESP18, NBPF8, ETFA, PCM1, MSN, USP22, CA10, NIPA1,
IFI44L, SSR2, EEF1D, TBP, ACAT2, SLC35A2, LRRC38, ATP5IF1, BCHE, ALLC, SST, THBD, HLF, FAT2, RPS16, AGK, ECHS1, ALPG, MAL2, ALPL, ALPP, CDSN, NAA15, ACHE, NAA50,
LDHAL6A, GNRH1, DHX9, CD79A, NES, ALB, LRRC25, KMT2A, ENTPD2, DGAT2L6, NLRX1, THOP1, ASNS, GFAP, PAFAH1B1, SCP2, HLA-DPA1, AGPS, PLAT, RAD23B, AKT1, OLR1, GSR, CFB, RPE,
NNT, RCN1, CCDC34, SERPINA3, IGHV3-30, LCMT2, CILK1, TMC6, RPS6KB1, CALM3, CALM2, FLNA, BBOX1, CALM1, PRODH, POR, NARS1, IFT122, FDPS, SUB1, CYP2B6, SUCLG1, PXT1, MAS1, IREB2,
BARX1, CYB5A, DCX, CSN1S1, SYP, EEF1A1P6, FA2H, ENPP3, EHHADH, CALU, GAPDH, EIF6, EMG1, CYB5R3, PKD1P6, DPYSL3, PTDSS1, TFIP11, PKLR, NDUFB8, HRC, CLPP, NBPF10, INS, LDHB,
POMC, VPS72, EIF4EBP1, BCAT1, NAPA, RBFOX3, BCAT2, RENBP, TKT, THEM4, NCBP1, PPCS, MAP1B, BAX, AMD1, FOS, GRM8, MRC1, CTSC, PKM, APRT, TGM1, SV2A, GRN, SHF,
TNFRSF4, EEF1A1, SNRPA, UBR5, DPP8, GSTA3, CBR1, ADK, GSTA4, GSTA2, GOT1, SMOX, GSTA1, MGAT4C
